# Agenesis of permanent teeth

Organism: Homo sapiens
Source: Human Phenotype Ontology gene annotations

A congenital defect characterized by the absence of one or more permanent teeth, including oligodontia, hypodontia, and adontia of the of permanent teeth.

Genes with this phenotype in their diseases (24):
- APC2 (APC regulator of Wnt signaling pathway 2): Sotos syndrome (ORPHA:821, very rare)
- C1R (complement C1r): Periodontal Ehlers-Danlos syndrome (ORPHA:75392, frequent)
- C1S (complement C1s): Periodontal Ehlers-Danlos syndrome (ORPHA:75392, frequent)
- CREBBP (CREB binding lysine acetyltransferase): Menke-Hennekam syndrome 1 (OMIM:618332, 3/24)
- DVL3 (dishevelled segment polarity protein 3): autosomal dominant Robinow syndrome 3 (OMIM:616894, 2/4)
- EP300 (EP300 lysine acetyltransferase): Menke-Hennekam Syndrome 2 (OMIM:618333, 2/2)
- GNB2 (G protein subunit beta 2): neurodevelopmental disorder with hypotonia and dysmorphic facies (OMIM:619503, 1/1)
- KCTD1 (potassium channel tetramerization domain containing 1): scalp-ear-nipple syndrome (OMIM:181270)
- LRP6 (LDL receptor related protein 6): tooth agenesis, selective, 7 (OMIM:616724, 20/26)
- MESD (mesoderm development LRP chaperone): osteogenesis imperfecta, type 20 (OMIM:618644, 2/5)
- MSX1 (msh homeobox 1): tooth and nail syndrome (OMIM:189500, 9/9); Hypodontia-dysplasia of nails syndrome (ORPHA:2228, very frequent)
- NSD1 (nuclear receptor binding SET domain protein 1): Sotos syndrome (ORPHA:821, very rare)
- OFD1 (OFD1 centriole and centriolar satellite protein): orofaciodigital syndrome I (OMIM:311200)
- PIGA (phosphatidylinositol glycan anchor biosynthesis class A): multiple congenital anomalies-hypotonia-seizures syndrome 2 (OMIM:300868, 1/1)
- PIK3CA (phosphatidylinositol-4,5-bisphosphate 3-kinase catalytic subunit alpha): Congenital infiltrating lipomatosis of the face (ORPHA:583097, occasional)
- RAB23 (RAB23, member RAS oncogene family): RAB23-related Carpenter syndrome (OMIM:201000)
- RAD51 (RAD51 recombinase): Fanconi anemia complementation group R (OMIM:617244, 1/1)
- RECQL4 (RecQ like helicase 4): Rothmund-Thomson syndrome type 2 (OMIM:268400, 3/43)
- RIPK4 (receptor interacting serine/threonine kinase 4): CHAND syndrome (ORPHA:1401, frequent)
- SATB2 (SATB homeobox 2): SATB2-associated syndrome due to a chromosomal rearrangement (ORPHA:251028, occasional)
- TFAP2B (transcription factor AP-2 beta): Char syndrome (ORPHA:46627, occasional)
- UBR1 (ubiquitin protein ligase E3 component n-recognin 1): Johanson-Blizzard syndrome (OMIM:243800)
- WDR35 (WD repeat domain 35): short-rib thoracic dysplasia 7 with or without polydactyly (OMIM:614091)
- WNT10A (Wnt family member 10A): tooth agenesis, selective, 4 (OMIM:150400, 12/12); odonto-onycho-dermal dysplasia (OMIM:257980, 10/10)

Identifier: HP:0006349
Synonyms: Absence of adult teeth; Absence of permanent teeth; Absence of secondary dentition; Absent permanent teeth; Agenesis of permanent dentition; Agenesis of secondary dentition
Parent terms: is a Tooth agenesis; is a Abnormal number of permanent teeth
